OSR1
Homo sapiens, Harmonizome dataset Kinase Library Serine Threonine Kinome Atlas

odd-skipped related transciption factor 1.  (NCBI Entrez Gene Database, 130497)

Set type: kinase
Association: substrate-kinase associations from high-thorughput phosphoproteomics data
Measurement: protein phosphorylation by PSPA

Genes (100):
- VRK2 (VRK serine/threonine kinase 2)
- PRICKLE1 (prickle planar cell polarity protein 1)
- SLC6A3 (solute carrier family 6 member 3)
- SLC6A4 (solute carrier family 6 member 4)
- YES1 (YES proto-oncogene 1, Src family tyrosine kinase)
- TUT7 (terminal uridylyl transferase 7)
- BCAR3 (BCAR3 adaptor protein, NSP family member)
- CFL1 (cofilin 1)
- KHDRBS1 (KH RNA binding domain containing, signal transduction associated 1)
- SRC (SRC proto-oncogene, non-receptor tyrosine kinase)
- SHC1 (SHC adaptor protein 1)
- MUC1 (mucin 1, cell surface associated)
- PKP1 (plakophilin 1)
- PKP2 (plakophilin 2)
- CCDC85C (coiled-coil domain containing 85C)
- SLC20A2 (solute carrier family 20 member 2)
- HECTD1 (HECT domain E3 ubiquitin protein ligase 1)
- LRCH1 (leucine rich repeats and calponin homology domain containing 1)
- LRCH2 (leucine rich repeats and calponin homology domain containing 2)
- REPS1 (RALBP1 associated Eps domain containing 1)
- LUC7L2 (LUC7 like 2, pre-mRNA splicing factor)
- ZBTB48 (zinc finger and BTB domain containing 48)
- MAP7D1 (MAP7 domain containing 1)
- PKP3 (plakophilin 3)
- AHNAK (AHNAK nucleoprotein)
- DPF2 (double PHD fingers 2)
- DNMBP (dynamin binding protein)
- GMPS (guanosine monophosphate synthase)
- WIPF2 (WAS/WASL interacting protein family member 2)
- ARHGAP17 (Rho GTPase activating protein 17)
- MYO18A (myosin XVIIIA)
- METAP2 (methionyl aminopeptidase 2)
- BLM (BLM RecQ like helicase)
- FMOD (fibromodulin)
- CAPN1 (calpain 1)
- ARVCF (ARVCF delta catenin family member)
- STK26 (serine/threonine kinase 26)
- PLEKHA7 (pleckstrin homology domain containing A7)
- PLEKHA5 (pleckstrin homology domain containing A5)
- KLF10 (KLF transcription factor 10)
- MICAL1 (microtubule associated monooxygenase, calponin and LIM domain containing 1)
- PTEN (phosphatase and tensin homolog)
- VIM (vimentin)
- CD40 (CD40 molecule)
- PAK6 (p21 (RAC1) activated kinase 6)
- FYN (FYN proto-oncogene, Src family tyrosine kinase)
- FCGR2A (Fc gamma receptor IIa)
- POLR2E (RNA polymerase II, I and III subunit E)
- SYK (spleen associated tyrosine kinase)
- PI4KA (phosphatidylinositol 4-kinase alpha)
- EVI2A (ecotropic viral integration site 2A)
- AFAP1L1 (actin filament associated protein 1 like 1)
- BAIAP2L1 (BAR/IMD domain containing adaptor protein 2 like 1)
- RPL4 (ribosomal protein L4)
- PRKD1 (protein kinase D1)
- DKC1 (dyskerin pseudouridine synthase 1)
- EVA1B (eva-1 homolog B)
- SPIRE1 (spire type actin nucleation factor 1)
- POF1B (POF1B actin binding protein)
- PNP (purine nucleoside phosphorylase)
- MET (MET proto-oncogene, receptor tyrosine kinase)
- CBX3 (chromobox 3)
- ATRX (ATRX chromatin remodeler)
- AP2B1 (adaptor related protein complex 2 subunit beta 1)
- RASA1 (RAS p21 protein activator 1)
- ABLIM1 (actin binding LIM protein 1)
- SLK (STE20 like kinase)
- NSD2 (nuclear receptor binding SET domain protein 2)
- NLGN4X (neuroligin 4 X-linked)
- RHBDD1 (rhomboid domain containing 1)
- GARRE1 (granule associated Rac and RHOG effector 1)
- HS6ST2 (heparan sulfate 6-O-sulfotransferase 2)
- EPHA2 (EPH receptor A2)
- SLC4A1 (solute carrier family 4 member 1 (Diego blood group))
- RASGEF1A (RasGEF domain family member 1A)
- PDCD11 (programmed cell death 11)
- SLC39A10 (solute carrier family 39 member 10)
- CDK16 (cyclin dependent kinase 16)
- CDK17 (cyclin dependent kinase 17)
- STX4 (syntaxin 4)
- NES (nestin)
- TNS1 (tensin 1)
- TJP1 (tight junction protein 1)
- PYM1 (PYM1 exon junction complex associated factor)
- STK3 (serine/threonine kinase 3)
- STK4 (serine/threonine kinase 4)
- RAPH1 (Ras association (RalGDS/AF-6) and pleckstrin homology domains 1)
- BORA (BORA aurora kinase A activator)
- ARHGEF26 (Rho guanine nucleotide exchange factor 26)
- TBC1D2B (TBC1 domain family member 2B)
- PUM1 (pumilio RNA binding family member 1)
- MAP3K21 (mitogen-activated protein kinase kinase kinase 21)
- GPRC5A (G protein-coupled receptor class C group 5 member A)
- MAP4K3 (mitogen-activated protein kinase kinase kinase kinase 3)
- RBM15B (RNA binding motif protein 15B)
- CLASP1 (cytoplasmic linker associated protein 1)
- MAP3K7 (mitogen-activated protein kinase kinase kinase 7)
- MAP3K5 (mitogen-activated protein kinase kinase kinase 5)
- TP53 (tumor protein p53)
- EPS8 (EGFR pathway substrate 8, signaling adaptor)
